Organism: Saccharomyces cerevisiae
Source: YeastEnrichr library GO Molecular Function 2018
Set type: genes annotated to a Gene Ontology molecular function

Genes (9):
ARD1, ESA1, MAK10, MAK3, MAK31, MDM20, NAT1, NAT3, NAT5

Set: peptide N-acetyltransferase activity (GO:0034212)
